GO term: cardiac muscle contraction
Species: Canis lupus familiaris
Database: Gene Ontology annotations
Description: Muscle contraction of cardiac muscle tissue.
Identifier: GO:0060048
Synonyms: heart muscle contraction
Parent terms: is a striated muscle contraction; part of heart contraction
Child terms with annotated genes: cardiac muscle cell contraction (23)
Aspect: biological process
Evidence codes: IBA biological aspect of ancestor; IEA electronic annotation

Genes annotated directly (1):
- MYL2 (myosin light chain 2): involved in, IBA

Genes annotated directly: involved in, IEA (14):
TTN, SCN2B, TNNI1, RYR2, ATP1B1, KCNE5, KCNH2, KCNQ1, GRK2, SCN5A, CASQ2, SCN3B, TCAP, TNNC1

Genes annotated directly: involved in, IBA; IEA (7):
CSRP3 MYH7 MYL3 MYL4 TNNI2 TNNI3 TNNT2

Further genes annotated to more specific terms (16):
CACNA2D1 PKP2 SCN1B KCNE2 CACNB2 SCN10A SNTA1 A0A8I3P4I4 A0A8I3PYI8 CACNA1D KCNJ8 SCN1A DLG1 A0A8I3MQN7 KCNE3 KCNA5
